Organism: Mus musculus
Source: Gene Ontology annotations
Aspect: cellular component
Evidence codes: IDA direct assay; IEA electronic annotation; IMP mutant phenotype; ISO sequence orthology; TAS traceable author statement

Genes annotated directly (29):
- Adamtsl3 (ADAMTS-like 3): located in, TAS PMID:23962539
- Adamtsl4 (ADAMTS-like 4): located in, TAS PMID:23962539; IEA
- Adamtsl5 (ADAMTS-like 5): located in, TAS PMID:23962539
- Bgn (biglycan): located in, TAS PMID:16893474
- Col18a1 (collagen, type XVIII, alpha 1): located in, TAS PMID:23962539; IEA
- Col8a1 (collagen, type VIII, alpha 1): located in, TAS PMID:16893474
- Col8a2 (collagen, type VIII, alpha 2): located in, TAS PMID:16893474
- Dcn (decorin): located in, TAS PMID:16893474
- Efemp1 (epidermal growth factor-containing fibulin-like extracellular matrix protein 1): located in, TAS PMID:23962539; IEA
- Efemp2 (epidermal growth factor-containing fibulin-like extracellular matrix protein 2): located in, IMP PMID:16478991; TAS PMID:23962539; IEA; ISO
- Eln (elastin): is active in, TAS PMID:23962539 | located in, IDA (part of fibroblast) PMID:17099216; IEA; ISO
- Emilin1 (elastin microfibril interfacer 1): located in, TAS PMID:16893474; IEA
- Emilin2 (elastin microfibril interfacer 2): located in, TAS PMID:16893474; IEA
- Fbln1 (fibulin 1): located in, TAS PMID:23962539; IEA; ISO
- Fbln2 (fibulin 2): located in, TAS PMID:16893474; TAS PMID:23962539; IEA
- Fbln5 (fibulin 5): colocalizes with, IDA PMID:11805834 | is active in, TAS PMID:23962539
- Fbln7 (fibulin 7): is active in, TAS PMID:23962539
- Lox (lysyl oxidase): located in, TAS PMID:16893474
- Loxl1 (lysyl oxidase-like 1): located in, TAS PMID:16893474
- Loxl2 (lysyl oxidase-like 2): located in, TAS PMID:23962539
- Loxl3 (lysyl oxidase-like 3): located in, TAS PMID:23962539; IEA
- Loxl4 (lysyl oxidase-like 4): located in, TAS PMID:23962539; IEA
- Ltbp1 (latent transforming growth factor beta binding protein 1): is active in, TAS PMID:23962539 | located in, IEA
- Ltbp2 (latent transforming growth factor beta binding protein 2): is active in, TAS PMID:23962539 | located in, TAS PMID:16893474; IEA
- Ltbp3 (latent transforming growth factor beta binding protein 3): is active in, TAS PMID:23962539 | located in, TAS PMID:16893474; IEA
- Ltbp4 (latent transforming growth factor beta binding protein 4): is active in, TAS PMID:23962539 | located in, IEA
- Mfap4 (microfibrillar-associated protein 4): located in, ISO
- Tgfbi (transforming growth factor, beta induced): is active in, TAS PMID:23962539 | located in, TAS PMID:16893474; IEA
- Thsd4 (thrombospondin, type I, domain containing 4): located in, TAS PMID:23962539; IEA

Further genes annotated to more specific terms (18):
Adamts10, Col16a1, Col6a1, Col6a2, Col6a3, Emilin3, Fbn1, Fbn2, Hspg2, Mfap1a, Mfap1b, Mfap2, Mfap3, Mfap5, Mmrn1, Mmrn2, Vcan, Vtn

GO term: elastic fiber
An supramolecular fiber that consists of an insoluble core of polymerized tropoelastin monomers and a surrounding mantle of microfibrils. Elastic fibers provide elasticity and recoiling to tissues and organs, and maintain structural integrity against mechanical strain.
Identifier: GO:0071953
Synonyms: elastic fibre; elastin fiber
Parent terms: is a supramolecular fiber; part of non-collagenous component of interstitial matrix
Child terms with annotated genes: microfibril (19); EMILIN complex (3); multimerin complex (2)
